Organism: Homo sapiens
Source: Enrichr library DisGeNET
Set type: genes associated with a disease
Resource: https://www.disgenet.org

Genes (24):
ACE, ALDH3A2, ANKS3, APOE, APP, BCL2, CSF2, ERCC6, ERCC8, GLIS2, IFT54, LAMC2, LXN, MLYCD, MUC1, NEK8, NPHP1, NPHP3, NPHP4, NXPH1, PMPCA, TAFAZZIN, TRPC1, UMOD

Gene set: Hydrocephalus, Normal Pressure
